Gene set: adam12
Species: Homo sapiens
Database: Harmonizome dataset GeneRIF Biological Term Annotations
Description: ADAM metallopeptidase domain 12. This gene encodes a member of a family of proteins that are structurally related to snake venom disintegrins and have been implicated in a variety of biological processes involving cell-cell and cell-matrix interactions, including fertilization, muscle development, and neurogenesis. Expression of this gene has been used as a maternal serum marker for pre-natal development. Alternative splicing results in multiple transcript variants encoding different isoforms. Shorter isoforms are secreted, while longer isoforms are membrane-bound form. [provided by RefSeq, Jan 2014] (NCBI Entrez Gene Database, 8038)
Set type: biological term
Association: gene-biological term associations from literature-supported statements describing functions of genes
Measurement: association by literature curation

Genes (33):
- ADAM12 (ADAM metallopeptidase domain 12)
- ADAM17 (ADAM metallopeptidase domain 17)
- ADAM33 (ADAM metallopeptidase domain 33)
- ADAMTS1 (ADAM metallopeptidase with thrombospondin type 1 motif 1)
- ADRA1A (adrenoceptor alpha 1A)
- CCN4 (cellular communication network factor 4)
- CDK2 (cyclin dependent kinase 2)
- CGB3 (chorionic gonadotropin subunit beta 3)
- EGFR (epidermal growth factor receptor)
- ERBB2 (erb-b2 receptor tyrosine kinase 2)
- FAP (fibroblast activation protein alpha)
- FOXN3 (forkhead box N3)
- GDF5 (growth differentiation factor 5)
- GRB2 (growth factor receptor bound protein 2)
- HBEGF (heparin binding EGF like growth factor)
- ITGB1 (integrin subunit beta 1)
- ITGB3 (integrin subunit beta 3)
- KIF14 (kinesin family member 14)
- LGALS13 (galectin 13)
- MECP2 (methyl-CpG binding protein 2)
- MMP14 (matrix metallopeptidase 14)
- MMP7 (matrix metallopeptidase 7)
- NF1 (neurofibromin 1)
- NFKB1 (nuclear factor kappa B subunit 1)
- NOTCH1 (notch receptor 1)
- PAPPA (pappalysin 1)
- PRKCE (protein kinase C epsilon)
- RACK1 (receptor for activated C kinase 1)
- SH3D19 (SH3 domain containing 19)
- SH3PXD2A (SH3 and PX domains 2A)
- SKIL (SKI like proto-oncogene)
- SOX11 (SRY-box transcription factor 11)
- TGFB1 (transforming growth factor beta 1)
